SP1
Homo sapiens, miEAA, NPInter mature

microRNAs (82):
hsa-miR-4295, hsa-miR-548k, hsa-miR-363-3p, hsa-miR-593-3p, hsa-miR-7-2-3p, hsa-miR-29b-2-5p, hsa-miR-548l, hsa-miR-376c-3p, hsa-miR-3148, hsa-miR-2110, hsa-miR-188-3p, hsa-miR-34b-3p, hsa-miR-130b-3p, hsa-miR-329-3p, hsa-miR-330-3p, hsa-miR-92b-3p, hsa-miR-301b-3p, hsa-miR-616-3p, hsa-miR-3666, hsa-miR-299-3p, hsa-miR-128-3p, hsa-miR-380-3p, hsa-miR-296-3p, hsa-miR-192-3p, hsa-miR-3153,
hsa-miR-27b-3p, hsa-miR-125a-3p, hsa-miR-3200-3p, hsa-miR-711, hsa-miR-580-3p, hsa-miR-25-3p, hsa-miR-936, hsa-miR-449c-3p, hsa-miR-1915-3p, hsa-miR-302b-3p, hsa-miR-216a-3p, hsa-miR-29a-3p, hsa-miR-373-3p, hsa-miR-137-3p, hsa-miR-4298, hsa-miR-186-3p, hsa-miR-29c-3p, hsa-miR-548p, hsa-miR-454-3p, hsa-miR-215-5p, hsa-miR-625-3p, hsa-miR-185-3p, hsa-miR-155-3p, hsa-miR-297, hsa-miR-3681-3p,
hsa-miR-1245a, hsa-miR-361-3p, hsa-miR-367-3p, hsa-miR-1253, hsa-miR-3174, hsa-miR-191-3p, hsa-miR-1277-3p, hsa-miR-548o-3p, hsa-miR-362-3p, hsa-miR-383-5p, hsa-miR-93-3p, hsa-miR-92a-1-5p, hsa-miR-1236-3p, hsa-miR-548n, hsa-miR-32-3p, hsa-miR-324-3p, hsa-miR-4276, hsa-miR-502-3p, hsa-miR-130a-3p, hsa-miR-326, hsa-miR-499a-3p, hsa-miR-1302, hsa-miR-512-3p, hsa-miR-1323, hsa-miR-670-3p,
hsa-miR-27a-3p, hsa-miR-136-3p, hsa-miR-545-3p, hsa-miR-4327, hsa-miR-2054, hsa-miR-573, hsa-miR-301a-3p
